Gene list: fkbp5
Species: Homo sapiens
Database: Harmonizome dataset GeneRIF Biological Term Annotations
Description: FK506 binding protein 5. The protein encoded by this gene is a member of the immunophilin protein family, which play a role in immunoregulation and basic cellular processes involving protein folding and trafficking. This encoded protein is a cis-trans prolyl isomerase that binds to the immunosuppressants FK506 and rapamycin. It is thought to mediate calcineurin inhibition. It also interacts functionally with mature hetero-oligomeric progesterone receptor complexes along with the 90 kDa heat shock protein and P23 protein. This gene has been found to have multiple polyadenylation sites. Alternative splicing results in multiple transcript variants.[provided by RefSeq, Mar 2009] (NCBI Entrez Gene Database, 2289)
Set type: biological term
Association: gene-biological term associations from literature-supported statements describing functions of genes
Measurement: association by literature curation

Genes (6):
- AR (androgen receptor)
- FKBP5 (FKBP prolyl isomerase 5)
- NR3C1 (nuclear receptor subfamily 3 group C member 1)
- CRHR1 (corticotropin releasing hormone receptor 1)
- AKT1 (AKT serine/threonine kinase 1)
- FKBP4 (FKBP prolyl isomerase 4)
